clathrin-coated endocytic vesicle membrane
Homo sapiens, Harmonizome dataset GO Cellular Component Annotations 2025

The lipid bilayer surrounding a clathrin-coated endocytic vesicle. (Gene Ontology, GO_0030669)

Link: http://amigo.geneontology.org/amigo/term/GO:0030669
Set type: cellular component
Association: gene-cellular component associations from curated gene annotations
Measurement: association by literature curation

Genes (67):
- RORA (RAR related orphan receptor A)
- LRP2 (LDL receptor related protein 2)
- HLA-DQB2 (major histocompatibility complex, class II, DQ beta 2)
- RAB35 (RAB35, member RAS oncogene family)
- TYRP1 (tyrosinase related protein 1)
- SYT9 (synaptotagmin 9)
- SYT2 (synaptotagmin 2)
- AP2A1 (adaptor related protein complex 2 subunit alpha 1)
- FZD4 (frizzled class receptor 4)
- TFRC (transferrin receptor)
- RAB5A (RAB5A, member RAS oncogene family)
- SH3GL2 (SH3 domain containing GRB2 like 2, endophilin A1)
- M6PR (mannose-6-phosphate receptor, cation dependent)
- EPGN (epithelial mitogen)
- AVPR2 (arginine vasopressin receptor 2)
- AP2M1 (adaptor related protein complex 2 subunit mu 1)
- ADRB2 (adrenoceptor beta 2)
- HBEGF (heparin binding EGF like growth factor)
- VAMP3 (vesicle associated membrane protein 3)
- SYT1 (synaptotagmin 1)
- HLA-DPA1 (major histocompatibility complex, class II, DP alpha 1)
- EGF (epidermal growth factor)
- FZD5 (frizzled class receptor 5)
- AP2S1 (adaptor related protein complex 2 subunit sigma 1)
- VAMP2 (vesicle associated membrane protein 2)
- IL7R (interleukin 7 receptor)
- WNT5A (Wnt family member 5A)
- SCARB2 (scavenger receptor class B member 2)
- SLC2A8 (solute carrier family 2 member 8)
- SLC18A3 (solute carrier family 18 member A3)
- CD3D (CD3 delta subunit of T-cell receptor complex)
- EREG (epiregulin)
- CD4 (CD4 molecule)
- FZD2 (frizzled class receptor 2)
- VAMP4 (vesicle associated membrane protein 4)
- VAMP7 (vesicle associated membrane protein 7)
- APOE (apolipoprotein E)
- HLA-DRB5 (major histocompatibility complex, class II, DR beta 5)
- IGF2R (insulin like growth factor 2 receptor)
- TF (transferrin)
- HLA-DQA1 (major histocompatibility complex, class II, DQ alpha 1)
- AP2B1 (adaptor related protein complex 2 subunit beta 1)
- CHRM2 (cholinergic receptor muscarinic 2)
- CD9 (CD9 molecule)
- EGFR (epidermal growth factor receptor)
- CD74 (CD74 molecule)
- TARP (TCR gamma alternate reading frame protein)
- HLA-DRA (major histocompatibility complex, class II, DR alpha)
- TGFA (transforming growth factor alpha)
- HLA-DQA2 (major histocompatibility complex, class II, DQ alpha 2)
- APOB (apolipoprotein B)
- FCGR1A (Fc gamma receptor Ia)
- BTC (betacellulin)
- CFTR (CF transmembrane conductance regulator)
- LDLRAP1 (low density lipoprotein receptor adaptor protein 1)
- CD207 (CD207 molecule)
- AP2A2 (adaptor related protein complex 2 subunit alpha 2)
- CLTC (clathrin heavy chain)
- NLRP3 (NLR family pyrin domain containing 3)
- HLA-DRB4 (major histocompatibility complex, class II, DR beta 4)
- VAMP8 (vesicle associated membrane protein 8)
- KIAA0319 (KIAA0319)
- TGOLN2 (trans-golgi network protein 2)
- AREG (amphiregulin)
- HLA-DRB3 (major histocompatibility complex, class II, DR beta 3)
- LDLR (low density lipoprotein receptor)
- HLA-DRB1 (major histocompatibility complex, class II, DR beta 1)
